Set: mitotic spindle
Species: Homo sapiens
Database: Harmonizome dataset GO Cellular Component Annotations 2023
Description: A spindle that forms as part of mitosis. Mitotic and meiotic spindles contain distinctive complements of proteins associated with microtubules. (Gene Ontology, GO_0072686)
Link: http://amigo.geneontology.org/amigo/term/GO:0072686
Set type: cellular component
Association: gene-cellular component associations from curated gene annotations
Measurement: association by literature curation

Genes (144):
AAAS, AGBL5, ATAT1, AURKA, CAPG, CCDC117, CCSAP, CD180, CDC14A, CDC14B, CDC14C, CDC16, CDC27, CDC42, CDC6, CDC7, CDK1, CENPE, CEP295, CKAP2, CKAP2L, CLASP1, CLASP2, CLTC, CUL3,
CXCR2, DCDC1, DCDC2, DCTN1, DIAPH1, DLGAP5, DR1, DYNLL1, ECT2, EFHC1, EML1, EML2, EML3, EML4, EPB41, ESPL1, FAM161A, FLCN, GEM, GOLGA2, HAUS1, HAUS2, HAUS3, HAUS4, HAUS5,
HAUS6, HAUS7, HAUS8, HDAC3, HECW2, HEPACAM2, HNF4G, HNRNPU, IKBKG, IQCB1, KAT14, KAT2A, KAT2B, KATNBL1, KIF11, KIF18A, KIF18B, KIF22, KIF23, KIF2B, KIFC1, KIFC2, KLHL22, KNSTRN, LIMK2,
LSM14A, MAD1L1, MAD2L1, MAK, MAP1S, MAP4, MAP9, MAPK1, MBIP, MYF6, NCOR1, NEDD9, NGRN, NIN, NUDC, NUDCD2, NUMA1, NUP62, NUSAP1, ODAM, PHLPP2, PKD2, PKHD1, PKP4, PTPN7,
PYCR3, RACGAP1, RMDN2, RPS3, RTRAF, SACK1D, SGF29, SIRT2, SKA1, SKA3, SLC34A1, SPAG5, SPOUT1, TACC3, TADA2A, TADA3, TAF1D, TBCK, TBL1X, TBL1XR1, TFDP2, TMEM9, TPPP, TPR, TPX2,
TRAPPC14, TRAT1, TUBB1, TUBB2A, TUBB2B, TUBB3, TUBB4A, TUBB4B, TUBB6, TUBB8, TUBB8B, TUBG1, USP44, WAPL, WDR5, WDR62, WRAP73, YEATS2, ZZZ3
